Organism: Homo sapiens
Source: miEAA, miRPathDB GO Biological process mature

microRNAs (1):
hsa-miR-193b-3p

microRNA set: L-serine catabolic process
